ZNF844
Homo sapiens, miEAA, miRTarBase mature

microRNAs (71):
hsa-miR-612, hsa-miR-4722-3p, hsa-miR-4432, hsa-miR-1281, hsa-miR-5694, hsa-miR-3667-5p, hsa-miR-4262, hsa-miR-4793-3p, hsa-miR-4302, hsa-miR-5189-5p, hsa-miR-6881-3p, hsa-miR-6860, hsa-miR-3658, hsa-miR-6780a-3p, hsa-miR-1827, hsa-miR-4264, hsa-miR-181a-5p, hsa-miR-6849-3p, hsa-miR-208b-3p, hsa-miR-1976, hsa-miR-196a-3p, hsa-miR-6840-3p, hsa-miR-548ao-3p, hsa-miR-376b-3p, hsa-miR-4726-3p,
hsa-miR-181b-5p, hsa-miR-1257, hsa-miR-6778-3p, hsa-miR-670-3p, hsa-miR-5571-5p, hsa-miR-4713-5p, hsa-miR-940, hsa-miR-499a-5p, hsa-miR-2116-3p, hsa-miR-4768-3p, hsa-miR-6808-5p, hsa-miR-4433a-3p, hsa-miR-4649-3p, hsa-miR-181c-5p, hsa-miR-622, hsa-miR-6500-3p, hsa-miR-4252, hsa-miR-199b-5p, hsa-miR-6747-3p, hsa-miR-3187-5p, hsa-miR-376a-3p, hsa-miR-4485-5p, hsa-miR-3614-5p, hsa-miR-4279, hsa-miR-181d-5p,
hsa-miR-208a-3p, hsa-miR-6720-5p, hsa-miR-7111-3p, hsa-miR-199a-5p, hsa-miR-219b-3p, hsa-miR-1915-3p, hsa-miR-6512-3p, hsa-miR-508-5p, hsa-miR-589-3p, hsa-miR-6727-3p, hsa-miR-6893-5p, hsa-miR-302f, hsa-miR-4722-5p, hsa-miR-532-3p, hsa-miR-296-3p, hsa-miR-498-5p, hsa-miR-7703, hsa-miR-1285-3p, hsa-miR-150-5p, hsa-miR-1238-3p, hsa-miR-6764-5p
